Phenotype: Leukocytoclastic vasculitis
Species: Homo sapiens
Database: Human Phenotype Ontology gene annotations
Description: A type of vasculitis characterized by the presence of debris of neutrophils within the blood vessel walls.
Identifier: HP:0034786
Parent terms: is a Vasculitis by histology

Genes with this phenotype in their diseases (1):
- TBK1 (TANK binding kinase 1): autoinflammation with arthritis and vasculitis (OMIM:620880, 1/1)
